Organism: Homo sapiens
Source: Harmonizome dataset GO Cellular Component Annotations 2015
Set type: cellular component

Genes (1):
- JCHAIN (joining chain of multimeric IgA and IgM)

Gene set: polymeric iga immunoglobulin complex
A protein complex composed of two, three, or four monomeric IgA immunoglobulin complexes linked through both direct disulfide bonds and through disulfide binded monomers of J chain acting as a bridge. Each IgA monomer consists of two identical immunoglobulin heavy chains of an IgA isotype and two identical immunoglobulin light chains, held together by disulfide bonds. Dimeric IgA is sometimes complexed additionally with secretory component, and present in the extracellular space, in mucosal areas or other tissues, or circulating in the blood or lymph. (Gene Ontology, GO_0071749)
Link: http://amigo.geneontology.org/amigo/term/GO:0071749
